microRNA set: GACUGAC
Species: Homo sapiens
Database: miEAA, miRBase Seed family mature

microRNAs (2):
- hsa-miR-4513
- hsa-miR-6855-3p
